rectal prolapse
Mus musculus, Mouse Genome Informatics, Mammalian Phenotype annotations of single-gene genotypes

downward movement and external appearance of the rectum through the anus

Identifier: MP:0000493
Parent terms: is a abnormal rectum morphology

Genes whose perturbation gives this phenotype (30):
- Il2 (interleukin 2): Il2<tm1Hor>/Il2<tm1Hor> PMID:7595226
- Smad3 (SMAD family member 3): Smad3<tm1Par>/Smad3<tm1Par> PMID:9753318
- Apc (APC, WNT signaling pathway regulator): Apc<tm1Cip>/Apc<+> PMID:15502862; Apc<Min>/Apc<+> PMID:15502862
- Gt(ROSA)26Sor (gene trap ROSA 26, Philippe Soriano): Gt(ROSA)26Sor<tm1.1(DUX4*)Plj>/Gt(ROSA)26Sor<tm1.1(DUX4*)Plj> PMID:29415061
- Muc2 (mucin 2): Muc2<wnn>/Muc2<wnn> PMID:18318598; Muc2<eey>/Muc2<eey> PMID:18318598
- Abl1 (Abl proto-oncogene 1, non-receptor tyrosine kinase): Abl1<tm1Mlg>/Abl1<tm1Mlg> PMID:2065352; Abl1<tm1Mlg>/Abl1<tm1Mlg> PMID:8700526
- Krt8 (keratin 8): Krt8<tm1Rgo>/Krt8<tm1Rgo> PMID:7528156
- Raph1 (Ras association (RalGDS/AF-6) and pleckstrin homology domains 1): Raph1<tm1.2Fbg>/Raph1<tm1.2Fbg> PMID:27045955
- Tcra (T cell receptor alpha chain): Tcra<tm1Mom>/Tcra<tm1Mom> PMID:18242214; Tcra<tm1Mom>/Tcra<tm1Mom> PMID:8104709; Tcra<tm1Mjo>/Tcra<tm1Mjo> PMID:9006326
- Frem1 (Fras1 related extracellular matrix protein 1): Frem1<crf11>/Frem1<crf11> PMID:23536828; Frem1<bat>/Frem1<bat> PMID:21507892; Frem1<eyes2>/Frem1<eyes2> PMID:23221805
- Il10 (interleukin 10): Il10<tm1Cgn>/Il10<tm1Cgn> PMID:24442434; Il10<tm1Cgn>/Il10<tm1Cgn> PMID:17617560
- Gnai2 (G protein subunit alpha i2): Gnai2<tm1Lbi>/Gnai2<tm1Lbi> PMID:14612574
- Nfil3 (nuclear factor, interleukin 3, regulated): Nfil3<tm1Pbro>/Nfil3<tm1Pbro> PMID:24442434
- Mark2 (MAP/microtubule affinity regulating kinase 2): Mark2<tm1Hpw>/Mark2<+> PMID:11287624; Mark2<tm1Hpw>/Mark2<tm1Hpw> PMID:11287624
- Trp63 (transformation related protein 63): Trp63<tm2Brd>/Trp63<+> PMID:16107615
- Ahr (aryl-hydrocarbon receptor): Ahr<tm1Gonz>/Ahr<tm1Gonz> PMID:9396142
- Il6st (interleukin 6 signal transducer): Il6st<tm1Ard>/Il6st<tm1Ard> PMID:11457894
- Loxl1 (lysyl oxidase-like 1): Loxl1<tm1Tili>/Loxl1<tm1Tili> PMID:14745449; Loxl1<em1Andm>/Loxl1<em1Andm>; Loxl1<em2Andm>/Loxl1<em2Andm>; 3 more
- Rit1 (Ras-like without CAAX 1): Rit1<tm1.1Tumg>/Rit1<+> PMID:30898653
- Ltbp4 (latent transforming growth factor beta binding protein 4): Ltbp4<Gt(U3Cre)1Vmel>/Ltbp4<Gt(U3Cre)1Vmel> PMID:12208849; Ltbp4<Gt(E301B04)Wrst>/Ltbp4<Gt(E301B04)Wrst> PMID:25713297
- Efemp1 (epidermal growth factor-containing fibulin-like extracellular matrix protein 1): Efemp1<tm2Lmar>/Efemp1<tm2Lmar> PMID:17872905
- Agr2 (anterior gradient 2): Agr2<tm1.2Erle>/Agr2<tm1.2Erle> PMID:19359471
- Plau (plasminogen activator, urokinase): Plau<tm1Mlg>/Plau<tm1Mlg> PMID:8133887; Plau<tm1Mlg>/Plau<tm1Mlg> PMID:11760891
- Rad23b (RAD23 homolog B, nucleotide excision repair protein): Rad23b<tm1Gvh>/Rad23b<tm1Gvh> PMID:11809813
- Slc26a3 (solute carrier family 26, member 3): Slc26a3<tm1Sole>/Slc26a3<tm1Sole> PMID:17001077
- Plg (plasminogen): Plg<tm1Jld>/Plg<tm1Jld> PMID:7705657; Plg<tm1Jld>/Plg<tm1Jld> PMID:8929539; Plg<tm1Dco>/Plg<tm1Dco> PMID:7586361; 2 more
- Mgat2 (mannoside acetylglucosaminyltransferase 2): Mgat2<tm1.1Jxm>/Mgat2<tm1.1Jxm> PMID:11805078
- Hoxd13 (homeobox D13): Hoxd13<tm1Ddu>/Hoxd13<tm1Ddu> PMID:8787740
- Jak3 (Janus kinase 3): Jak3<wil>/Jak3<wil>
- Errfi1 (ERBB receptor feedback inhibitor 1): Errfi1<tm1Kln>/Errfi1<tm1Kln> PMID:16648858
